Factor: ZNF574 (zinc finger protein 574)
Organism: Homo sapiens
Source: ChIP-Atlas target genes
Method: ChIP-seq peaks within 1 kb of the transcription start site, averaged over public experiments; at most 1,000 genes are listed

Genes ranked by mean peak score (1000):
ZCCHC4, TTC5, PRPF18, ZSCAN30, RPS7, UBXN6, ARL14EP, CACYBP, RPS20, KDM1A, PCBP2, ZSCAN9, COX7A2, MRPS33, RNF216, DHX8, PSMB7, SNRPE, RPS3A, FAM156B, FAM156A, IFT46, TIMM10, FAM133B, YLPM1,
EIF3G, MARS1, ARHGAP9, ZSCAN26, MAPK7, B9D1, METTL18, FIRRM, RPS14, POLQ, ZNF148, ZBED8L, ZKSCAN4, CIPC, UGGT1, SLC39A9, ERH, NDUFB7, SCYL3, ZNF23, JAGN1, ZNF3, SMARCD1, SLC35A1, TBPL1,
EIF2S1, ATP6V1D, ELAC2, NECAP2, MRPS10, ASB6, PCNP, COPS4, LRRC47, TFB2M, CNST, SEM1, HARS2, HARS1, ADPRS, ZSCAN16, ZC3H10, SF3A3, COA1, RPL36A-HNRNPH2, RPL36A, BTK, ZKSCAN1, RINT1, RBM45,
ZNF619, DDX46, RNF115, POLR3C, POLR1H, TNPO2, COPS7A, LRRC59, PARS2, AARS2, TSFM, RBM25, TLN1, CREB3, ZSCAN25, TUFM, SH2B1, GFM1, TRIP11, NUTM2E, CDIPT, NCBP3, ABCD4, BRIX1, ZNF251,
ANKRD46, PAXBP1, POLR2J3, JRK, POLR2C, AMMECR1L, ZNF629, UBE2Z, SHOC2, BBIP1, RPL10, ZNF16, COPS8, HIBCH, ZNF572, UQCC3, LBHD1, PRPSAP1, NIP7, COG8, THG1L, GGA1, UCHL5, RO60, GPATCH4,
CLNS1A, ZNF621, MDC1, WDR75, MDM4, ATG101, SPHK2, RPL18, SEC14L1, NCSTN, COPA, SDR42E1, ERCC1, PARL, XTBD1, PFDN5, POLR2J, FIG4, AK9, UQCRC2, TSTD2, NCBP1, ZNF48, DUSP12, SH3GL1,
ZNF787, RPL37A, CEP120, ZKSCAN8, COPS9, XRN1, THOC5, NLE1, RRN3, TRIM52, DDX41, ACTR6, ZNF696, CCDC90B, MEGF8, TOMM22, CNOT8, SYS1, ARHGEF1, HIF1AN, USP15, WDR7, ATAD2B, UPRT, RPL11,
ABCB7, TAB1, ZNF789, SCAND3, EEF1AKMT2, TBCCD1, TOX4, RAB2B, MRPL12, PGBD2, TRAF6, RAG1, C15orf40, CCDC59, ZNF202, SUGT1, RPLP0, PRICKLE4, FRS3, WBP11, C12orf60, YTHDF2, SNRPD1, ZNF497, PIGO,
ZNF594, SNX5, MGME1, THOC1, TXNL4B, DHX38, MTERF1, SLC30A6, HIPK1, TMEM267, PLD3, C19orf47, ZNF250, DNAJC16, RPL36, NEK4, ZKSCAN3, SEPTIN2, HDLBP, C1GALT1C1, PSMD6, TBC1D12, HNRNPD, MED4, NR2C1,
ATP5MC2, STOML2, ZFP62, DPP8, ZNF768, PEX12, ZNF197, SSRP1, INTS4, ZNF7, GOT2, PRADC1, CCT7, ZNF620, TKFC, DDB1, PGBD1, ZNF598, FUNDC1, ZRANB2, RUVBL2, GYS1, ZKSCAN5, TXNDC9, EIF5B,
GNAI2, TRAPPC6B, RPS27L, COMMD5, BPGM, SPRYD7, TIGD4, ARFIP1, NOL7, NUS1, SAAL1, ATP5MJ, NKIRAS2, DNAJC7, EIF5A, RABGGTA, MUS81, MDP1, R3HCC1, KDM3B, RPS4X, OSBPL7, WDR70, RSF1, AAMDC,
MED20, BYSL, ZNF142, PSMD1, BCS1L, TPD52L2, ARK2N, DIDO1, EIF1AD, BANF1, TRMT2A, RANBP1, GPN1, CCDC121, ATXN3, RRP8, ILK, TBP, PSMB1, SRP68, ZNF445, RPL26L1, AAAS, MEST, SAMD4B,
TDG, ZNF623, SDHB, ZNF554, BRWD3, RPL26, CSPP1, MED23, SMIM12, PCOTH, MIPEP, ZNF70, C1GALT1C1L, CRBN, MICU1, STX10, IER2, MOSPD1, MRNIP, SMIM8, SCO1, ADPRM, DDX18, ZFP3, ADRM1,
TAMM41, RARS1, EXOSC6, DPH7, ZNF517, ZNF394, SSBP1, CHPF2, CHD1L, REX1BD, RBM48, PEX1, NDUFAF4, KLHL32, PRKAB2, YBX1, SRRM3, HINT3, GOSR1, NDUFAF3, DALRD3, API5, GTPBP4, FNTA, NBN,
PRR14L, HDDC3, SGF29, TRIM46, KRTCAP2, NOMO3, CNOT12, MTRES1, LOC101928764, CLK3, NOMO1, PPP1R8, ZSCAN21, STOML1, KIFC2, ZFTRAF1, SLC9A8, TECPR2, CINP, TMEM216, DEF8, SPEF2, RRAGB, ZNF425, ZNF398,
BFAR, BAK1, TMEM260, MBD2, DRC2, MRPS2, PIERCE1, ST7L, CAPZA1, TAS1R1, NOL9, SREK1, ARL8B, ZFP41, UBE2J2, AQR, RHOT2, AGFG1, ZNF35, ZCCHC9, NOMO2, MFAP1, ORC5, RPS15, ZNF212,
FGFBP3, OARD1, NFYA, DHRS4, PHF12, TCERG1, INTS1, RPL5, TM2D1, TRRAP, COIL, ETF1, RBM17, ARL6IP1, VPS53, OST4, ATP5MC1, CIZ1, VTA1, NMBR, PPP2CB, CLASP1, MTMR6, TRAM1, NDUFAB1,
CUEDC2, NPAS4, COQ5, CDK4, KIFAP3, DNAJC11, PRCC, RBM22, RPE, XKR7, FAM3C, RNF41, PIGC, THAP6, ZNF777, IQSEC3, TEX261, CYB561D1, SLC27A1, VMA12, POLDIP2, EMC8, COX4I1, OTUD6B, PAGR1,
C17orf113, SART1, U2AF2, NOM1, GLI4, ZNF852, IPO9, SPRYD4, RPL38, DENND4B, PAIP1, AP2B1, RUFY2, NOC3L, RPP14, HTD2, EIF3J, PABPC4, THAP12, GVQW3, TMEM38A, SMIM7, VPS4A, RUBCN, FYTTD1,
THAP7, CCDC30, POLR3A, EEF1A1, PRKCQ, ASF1A, ZSCAN23, MAGED1, ZNF574, CSNK2A2, ALG14, TMEM259, SNX17, EIF2B4, DRG1, KIF15, KIAA1143, TMEM138, CYB561A3, XRN2, CCDC6, ELAC1, SRBD1, ZNF112, STX16,
ANKRD36, NSMCE4A, C1QBP, GGACT, FBXO5, SH3BP5L, PRRC2C, UQCC6, RAB12, CRCP, ZNF501, ZNF282, PCTP, PHAX, PLCXD2, NAA20, ZNF649, WWP2, RP9, CCDC174, HNRNPUL1, HOOK2, PPP1R12A, ZNF165, AP2S1,
RNF214, PCSK7, NUP155, ETFDH, C4orf46, COG2, ZNF496, CAMLG, EIF1B, STRAP, BOLA3, DNPEP, DNAL1, SF3B5, FAM199X, DCLRE1B, AP4B1, TLCD5, MRPL23, JADE3, RAVER1, HNRNPA1L2, BACE1, CLTB, BCLAF1,
GPR35, OCRL, PRPF6, ING4, BRD7, ERAL1, PLEKHG4, WDR18, EIF2D, ANKRD36B, QDPR, MRPL24, CAMTA2, TPR, ODR4, HTR5A, EXD2, N4BP2L2, ZNF384, NME1-NME2, NME1, GORASP2, SIRT1, PML, MAPK14,
POLR2J2, REPS1, STK36, RNF25, AMER1, SNX3, TRIP4, INPP5E, ZNF34, ANKRD36C, PDS5A, ALG5, INVS, ERP44, TFEB, TOMM6, METTL5, DNAJC24, DCDC1, OVCA2, AFTPH, CAB39, DENND6B, PPP6R1, MTMR14,
CHD8, KLHDC2, RSAD1, RPGR, NACC1, SRP9, ABRAXAS2, RALGAPB, RAB37, SLC33A2, RBBP5, TRMT10A, MTTP, PRDM2, GART, WRNIP1, ZNF660-ZNF197, ZNF660, CFDP1, MIA3, FER, RPS19, KCTD18, SCNM1, LYSMD1,
IBA57, RPL19, LIN54, EXT2, NUF2, MAPT, GLRA1, CES3, SF3B6, FAM228B, METTL3, ATP5MF-PTCD1, ATP5MF, PREP, IPO4, SLC3A2, EIF2B5, GTF3C3, POFUT1, PLAGL2, AKT2, FBXO4, ACO1, HEYL, METTL8,
DCAF17, ZBTB39, OTUD3, MITD1, SPATA6L, PLPP6, FNBP1L, USP42, VPS16, PCED1A, ZNF853, CDK5RAP1, FUCA1, RPL8, ZNF589, TRMT10C, MTIF2, DEPDC5, GLRX5, ZSCAN12, RSRC1, PEX6, FCF1, AREL1, ZNF783,
ALDH7A1, PPP1R11, RNASEH1, C8orf33, USP16, VARS2, SURF4, KCTD5, TTC4, DCP1A, ZC3H7A, CYP20A1, ZNF311, NDUFS3, KBTBD4, STARD6, C18orf54, SLC25A24, PEX3, ADAT2, CNEP1R1, KATNBL1, TACO1, MRPL10, LRRC46,
TBC1D19, DMAC1, FRA10AC1, LURAP1L, SNAPC5, PCGF1, ZGPAT, ARFRP1, ZSCAN22, C6orf136, OPA1, CWC25, ZNF444, SCAF8, SLC35B2, CLP1, INTS12, GSTCD, ANAPC11, ALYREF, TMEM101, TMEM208, FBXL9P, GNA11, TP53I3,
STT3B, L1CAM, MFF, CELF1, ZNF484, TMEM230, TMEM50B, AP3S2, MRPL44, TM9SF4, SNRPB2, WDR24, RSL24D1, OSGEPL1, ALG10B, DDX42, CCDC47, BNIP1, IDH3B, GATB, PSMF1, LDAH, AURKAIP1, ZFYVE9, NOL11,
BECN1, AAR2, C19orf53, SMG8, ATE1, ARID3B, TBL3, CD274, RPL37, SCAF4, LZTS2, TSSK6, NDUFA13, ADM, SLX1B, SLX1A, BOLA2B, BOLA2, TRMO, DDX1, ZSCAN29, TUBGCP4, MRPS31, TEFM, BOLA2-SMG1P6,
RPS26, CHGB, GFI1, USP4, MRPL21, IGHMBP2, WDR54, C2orf81, UBR2, DHX16, IP6K2, TM9SF1, INTS15, SNRPB, PATZ1, KRIT1, GALNT10, COPS7B, ANKIB1, PPRC1, ATXN7L2, NFATC4, ZNF343, FAM227B, DTWD1,
RTEL1, USP30, LEMD2, USPL1, HMGB1, LEO1, MAPK1IP1L, SCAND1, ABL2, NCOA3, SCFD1, NDUFA10, PPA2, PA2G4, HIRIP3, IQGAP3, NTAN1, UQCC4, BLTP3A, CCZ1B, LRFN2, TCF4, DSTYK, ZNF655, NUDT15,
CELSR3, TAF1C, BARHL1, TCHP, KPNA3, HINT1, ZNF843, GID8, TIGD1, EIF4E2, MRPL27, EME1, RAD54L2, PPP6C, THOC6, HCFC1R1, SLC39A7, RXRB, FANCD2, ZNF337, UCKL1, ZNF26, RTF2, MRPS30, CPLX2,
ABCC6, RHOT1, DCAF10, RORA, RABAC1, TMEM167B, SNF8, VPS35L, ALKBH2, PDCD2, MRPS23, RCC2, GPHA2, UBL7, CCDC137, STK3, SLC48A1, ZC3H13, ALG10, TSPAN10, TSC2, NTHL1, NPLOC4, COQ9, CIAPIN1,
SCRT1, ZBTB45, MRTO4, EMC1, TOR1AIP1, POMK, ACSF2, CNIH4, PYURF, PIGY, MED15, HERC3, FASTKD1, DNAJC10, ZNF721, PIGG, ZNF75A, TIGD7, CCAR2, TERF2, ZNF770, EPHA10, ERLEC1, ASB3, POMP,
PHB2, PDF, TPRKB, ZC3H11A, DUSP11, TMEM222, GPS2, RPL27, TRPC4AP, FAM149B1, ECD, NUDT13, PLEKHM3, BRAF, PPIH, PUM1, C6orf89, UBA52, WFS1, EDEM2, TFAP4, DDX19A, TMCO1, MRPS18C, HELQ,
LSM10, DMAC2, TRMT6, MCM8, GMEB1, AKAP9, F2, SLC60A2, TAF13, GTF2H2, UBXN1, CXXC1, CCDC117, TFIP11, PSMC5, FTSJ3, DARS2, CENPL, GOSR2, PRRG2, NOSIP, INO80B, CHMP7, USP48, UBQLN4,
LAMTOR2, FUBP1, DNAJB4, SAR1B, NDUFAF5, ESF1, TVP23B, ANKAR, PSMC6, RGPD8, RGPD6, RGPD5, RNF7, GTF2H2C, USP36, TBX2, TOP3B, STAU1, SNRPC, ATXN2L, GTF2H3, EIF2B1, SPNS1, CPSF1, E2F4,
DYNLT2, ERMARD, NUTF2, COMMD2, CENPT, SLC24A1, INTS14, SKIC2, NELFE, NUP107, NUP153, WDR36, MRPL53, METTL9, ZNF747, ZNF746, TDRD12, NTSR2, TMEM242, RBBP9, ZNF205, PSMD11, MCM10, TOR1A, DUS1L
